Organism: Xenopus tropicalis
Source: Gene Ontology annotations
Aspect: cellular component
Evidence codes: IBA biological aspect of ancestor; IEA electronic annotation

Genes annotated directly: part of, IEA; IBA (6):
- faap24 (FA core complex associated protein 24)
- fanca (FA complementation group A)
- fancc (FA complementation group C)
- fance (FA complementation group E)
- fancf (FA complementation group F)
- fancg (FA complementation group G)

Genes annotated directly: part of, IEA (4):
faap100 fancbl fancl LOC100496021

Genes annotated directly: part of, IBA (5):
cenpx faap20 fancb LOC100497907 LOC101732237

GO term: Fanconi anaemia nuclear complex
A protein complex composed of the Fanconi anaemia (FA) proteins including A, C, E, G and F (FANCA-F). Functions in the activation of the downstream protein FANCD2 by monoubiquitylation, and is essential for protection against chromosome breakage.
Identifier: GO:0043240
Synonyms: FA complex; FA core complex; FA nuclear complex; Fanconi anaemia complex
Parent terms: is a nuclear protein-containing complex
